Gene set: GOBP_GALACTOLIPID_METABOLIC_PROCESS
Species: Homo sapiens
Database: MSigDB 2026.2.Hs, GO biological process
Description: galactolipid metabolic process
Exact source: GO:0019374

Members (7):
FA2H GAL3ST1 GALC GBA3 PNLIPRP2 PSAP UGT8
